ZNF431 (zinc finger protein 431)
Homo sapiens, ChEA3, GTEx co-expression library

Content: the 300 genes whose expression follows the factor's most closely across GTEx samples

Co-expressed genes (300):
EPS8L1, TMPRSS11B, ARK2N, PADI1, PPL, ECM1, KRT78, TMEM40, RNF223, VSIG10L, MUC21, CRCT1, EMP1, CRYBG2, SCEL, CRNN, CYSRT1, ZNF185, CNFN, SPINK5, ESPL1, MAB21L4, IL1RN, SPRR3, CRYBG1,
TMOD3, ERO1A, ZNF430, C6orf132, RNF222, ENDOU, PHACTR4, FAM25A, CSTB, EVPLL, A2ML1, ZBTB5, TTC9, LINC02178, CSTA, TMPRSS11E, PRDM1, S100A14, PRSS27, TRIM16, ZDHHC13, USP6NL, MAL, TTC22, PAX9,
DTX2, CLIC3, EPHA2, RAET1L, ATG9B, RCOR1, GID8, MALL, RAET1E, GRHL3, NIBAN2, PTK6, KRT4, NCCRP1, EPHA1, YOD1, EVPL, GRHL1, SMAGP, TPRG1, RHCG, ZSWIM4, S100A16, GPR78, EPIST,
SACK1A, TPRXL, TMEM184A, TGM3, CIMAP2, DSG1-AS1, RIOK3, TBX6, LYPD2, ANXA1, NMU, GNA15, BARX2, FALEC, WDR26, ZNF426, USH1G, PLEKHM1, ZNF714, LINC01269, RAB25, FBXW10B, SLK, C1orf116, RREB1,
IL18, TMPRSS11BNL, C15orf62, TMPRSS11GP, SERPINB2, RABGGTA, TMEM79, PLEKHN1, TACSTD2, SH3GL1, LINC02487, DSG3, TMPRSS11F, ARF6, ZNF212, IL12A-AS1, DUSP11, KRT13, SERPINB13, SULT2B1, FAM135A, LINC00958, OTOP3, DSC2, GBP6,
EDAR, DAPP1, TGM1, SPINK7, SAMD9, RIPK4, TTLL12, MAL2, IL36A, DUOXA1, GRPEL2, N4BP3, IQANK1, PIGN, CYP4F35P, SACK1H, IVL, ZBTB7C, CAPN1, CAPN14, MARCHF5, ZDHHC5, SCEL-AS1, VPS4B, SPINT1,
KLK13, RAB38, CCDC120, RELCH, GPR87, MARCHF7, UGT1A7, GPR157, PPP4R1, PPP2R2A, LAD1, ADH7, FUT6, KLK10, CPNE3, STN1, PITX1, RNF225, PTBP3, NPEPPS, GSTP1, ALS2CL, RAET1G, PLD2, PGM2,
NFE2L2, RHOD, MPZL3, AMMECR1, RAB10, RHOV, LYPD3, LINC02538, TICAM1, PLD1, ANKRD20A11P, PROM2, CYP4F29P, BMAL2, GRB7, TMPRSS11D, GJB2, BNIPL, KLK11, CDCP1, PKP3, MROH6, EHF, PHLDB3, EPS8L2,
SPRR1A, PKN2, MPZL2, REEP4, DENND2C, FABP5, PRSS22, TMPRSS11A, RNASE7, PADI3, HES2, MAPK13, DGKA, MAB21L3, RARG, C19orf33, MAST4, TAB3, FUT3, CALML3, CLCA2, SH2D3A, HCG22, SERTAD2, CARD14,
S100A10, PRRG4, KLK12, PYM1, ABTB3, ZNF823, ZNF562, TMEM154, PGLYRP3, GDPD3, FTLP10, ATAD2B, NLRX1, STK24, RAB11A, SPTLC1, ESRP1, FZD10, LY6D, CASTOR1, SERPINB3, CRABP2, ATP11B, NECTIN4, ACOX3,
GLTP, AFDN, EPGN, LPAR5, NUAK2, SF3B3, MOSPD1, OR7E91P, SEC24C, ESRP2, SOX15, RCC2, NIPAL2, AQP3, NIPAL1, SP1, SLURP1, CAPNS2, ZNF207, CDK7, SCARNA17, TRMT44, GJB5, FAM25G, MYEOV,
TP53AIP1, IGFL1, KLF8, GTF3C2, P2RY1, DUSP5, GSDMC, F11R, OVOL1, CWH43, GOLPH3L, MEAK7, CD164L2, FRRS1, SOWAHC, OXSR1, SFN, CLINT1, TRIP10, CELSR1, RAP2B, KLF5, SEMA3F, FBXO46, ALDH3B2
